regulation of peroxisome size
Sus scrofa, Gene Ontology annotations

Any process that modulates the volume of a peroxisome, a small, membrane-bounded organelle that uses dioxygen (O2) to oxidize organic molecules.

Identifier: GO:0044375
Parent terms: is a regulation of cellular component size
Aspect: biological process
Evidence codes: IEA electronic annotation

Genes annotated directly (3):
- PEX11A (peroxisomal biogenesis factor 11 alpha): involved in, IEA
- PEX11B (peroxisomal biogenesis factor 11 beta): involved in, IEA
- PEX11G (peroxisomal biogenesis factor 11 gamma): involved in, IEA
